Organism: Homo sapiens
Source: Harmonizome dataset DisGeNET Gene-Disease Associations
Set type: disease
Association: gene-disease associations curated from genetic association studies
Measurement: genetic association by data aggregation from genome-wide association and other genetic association studies

Genes (20):
ABCB6, ACE, C4BPA, CARD14, CCHCR1, COCH, DBP, EDN1, IGFBP7, MMP3, OPN4, PRDX2, PRNP, PTGER4, RPS19, SELENBP1, SHBG, TBK1, TGFB2, TGM2

Gene set: Ocular Hypotension
Link: https://www.disgenet.org/browser/0/1/0/C0028841
